Organism: Canis lupus familiaris
Source: Gene Ontology annotations
Aspect: biological process
Evidence codes: IEA electronic annotation

Genes annotated directly (1):
- TAPBPL (TAP binding protein like): involved in, IEA

GO term: negative regulation of antigen processing and presentation of peptide antigen via MHC class I
Any process that stops, prevents, or reduces the frequency, rate, or extent of antigen processing and presentation of peptide antigen via MHC class I.
Identifier: GO:0002590
Synonyms: down regulation of antigen processing and presentation of peptide antigen via MHC class I; down-regulation of antigen processing and presentation of peptide antigen via MHC class I; downregulation of antigen processing and presentation of peptide antigen via MHC class I; negative regulation of peptide antigen processing and presentation via MHC class I
Parent terms: is a negative regulation of antigen processing and presentation of peptide antigen; is a regulation of antigen processing and presentation of peptide antigen via MHC class I
Regulates: negatively regulates antigen processing and presentation of peptide antigen via MHC class I
